Organism: Homo sapiens
Source: miEAA, NPInter precursor

microRNAs (2):
hsa-mir-107, hsa-mir-98

microRNA set: HLTF
